Organism: Mus musculus
Source: Alliance of Genome Resources disease annotations
Evidence codes: IEA electronic annotation; TAS traceable author statement

Associated genes (1):
- Lca5: implicated via orthology, IEA based on LCA5 (Hsa) | implicated, TAS (Lca5<Gt(AG0283)Wtsi>) PMID:21606596

Disease: Leber congenital amaurosis 5
A Leber congenital amaurosis that is characterized by severe visual dysfunction, nystagmus, the oculodigital sign, and a normal fundus with onset in infancy and has material basis in mutation in the LCA5 gene on chromosome 6q14.1.
Identifier: DOID:0110215
Synonyms: LCA5; LCA5-related condition; LCA5-related disorders; LCA5-related retinopathy; Leber congenital amaurosis, type 5
Parent terms: is a autosomal recessive disease; is a Leber congenital amaurosis
